Organism: Homo sapiens
Source: miEAA, GO Annotations indirect mature

microRNAs (93):
hsa-miR-4282, hsa-miR-524-5p, hsa-miR-4458, hsa-miR-670-3p, hsa-miR-199a-5p, hsa-miR-6809-3p, hsa-miR-6845-3p, hsa-miR-6074, hsa-let-7e-5p, hsa-miR-6728-3p, hsa-miR-7154-5p, hsa-miR-19b-2-5p, hsa-miR-3191-5p, hsa-miR-6769b-3p, hsa-miR-98-5p, hsa-miR-202-3p, hsa-miR-3606-3p, hsa-miR-3680-3p, hsa-miR-557, hsa-miR-660-3p, hsa-miR-8060, hsa-miR-507, hsa-miR-33b-5p, hsa-miR-6880-3p, hsa-miR-4668-3p,
hsa-miR-26b-5p, hsa-miR-301b-3p, hsa-let-7i-5p, hsa-miR-1-3p, hsa-miR-759, hsa-miR-6886-3p, hsa-let-7a-5p, hsa-miR-6831-5p, hsa-miR-664a-3p, hsa-miR-450b-5p, hsa-miR-3529-5p, hsa-miR-942-5p, hsa-miR-27b-3p, hsa-miR-4500, hsa-miR-520d-5p, hsa-miR-1279, hsa-miR-130b-3p, hsa-miR-1294, hsa-let-7d-5p, hsa-miR-4723-3p, hsa-miR-648, hsa-let-7f-5p, hsa-miR-4701-5p, hsa-let-7b-5p, hsa-miR-155-5p,
hsa-miR-224-5p, hsa-miR-433-3p, hsa-miR-4710, hsa-miR-1281, hsa-miR-6740-3p, hsa-miR-6817-5p, hsa-miR-4279, hsa-miR-130a-3p, hsa-miR-124-3p, hsa-miR-6738-3p, hsa-miR-125a-5p, hsa-miR-4769-3p, hsa-miR-4295, hsa-miR-513c-3p, hsa-miR-6800-5p, hsa-miR-33a-5p, hsa-miR-6833-3p, hsa-miR-19a-5p, hsa-miR-7111-3p, hsa-miR-5001-3p, hsa-miR-203a-3p, hsa-miR-4768-5p, hsa-miR-3666, hsa-miR-3190-5p, hsa-miR-8063,
hsa-miR-513a-3p, hsa-miR-4328, hsa-miR-3183, hsa-miR-605-5p, hsa-miR-4727-5p, hsa-miR-3927-3p, hsa-miR-6779-3p, hsa-miR-19b-1-5p, hsa-let-7g-5p, hsa-let-7c-5p, hsa-miR-301a-3p, hsa-miR-454-3p, hsa-miR-588, hsa-miR-5193, hsa-miR-379-5p, hsa-miR-200c-3p, hsa-miR-1298-5p, hsa-miR-6873-3p

microRNA set: artery smooth muscle contraction (GO:0014824)
